Organism: Homo sapiens
Source: Enrichr library Rare Diseases AutoRIF ARCHS4 Predictions
Set type: genes associated with a disease
Resource: https://amp.pharm.mssm.edu/geneshot/

Genes (200):
ABCD1, ACSL1, ADAM8, ADAR, ADCY7, ADGRE5, ANAPC2, ANXA11, AOAH, AP5B1, APOBR, APOL6, AQP9, ARAP1, ARHGAP27, ARHGAP30, ARHGAP45, ARHGEF11, ARHGEF2, ARRB2, BCL3, C5AR1, CCR1, CD4, CD68,
CEBPB, CHST11, CHST15, CMTR1, CSF1R, CSF2RB, CSK, CTDSP1, CTSH, CTSS, CTSZ, CYBB, CYTH1, CYTH4, DENND4B, DHX58, DNM2, DOCK2, EFHD2, EHBP1L1, EHD1, ELF4, ELL, EMILIN2, EML3,
FBRS, FCGRT, FGR, FMNL1, FOSL2, FURIN, GAA, GAK, GBP2, GMIP, GNAI2, GRINA, GRK2, GRN, H6PD, HCK, HCLS1, HELZ2, HLA-A, HLA-B, HLA-E, IFNGR2, IGF2R, IL10RA, IL13RA1,
IL17RA, IL4R, IL6R, ISY1-RAB43, ITGAX, KCNQ1, KDM2A, KHNYN, KLF13, LAMP1, LAPTM5, LCP1, LGALS9, LILRB2, LILRB3, LITAF, LRP10, LYN, MAN2B1, MAP3K3, MAPKAPK2, MCL1, MGAT1, MINK1, MOB3C,
MPEG1, MX2, MYO1F, MYO9B, N4BP1, NADK, NBEAL2, NCF2, NCKAP1L, NFKB2, NINJ1, NLRC5, NOD2, NPL, NUCB1, OGFR, OGFRL1, OSCAR, PACSIN2, PARP10, PARP14, PBX2, PICALM, PIK3AP1, PIK3R5,
PILRA, PLCB2, PLEKHM2, PLEKHO2, PNPLA6, PPM1M, PPP1R18, PPP6R1, PRKCD, PSAP, PTPRJ, RAB35, RAPGEF1, RASSF5, RELB, RIPK1, RNF19B, RNF213, RPS6KA1, RXRA, SBNO2, SECTM1, SEPTIN9, SH3BP1, SIGLEC1,
SIGLEC9, SIRPA, SLC15A3, SLC6A6, SMAP2, SPI1, SQOR, STAT6, STK40, STX11, STXBP2, SUN2, TAP1, TBC1D2B, TCIRG1, TEP1, TFE3, TGFB1, TGOLN2, THEMIS2, TLN1, TLR2, TLR4, TLR8, TMBIM1,
TMEM127, TNFAIP2, TNFRSF14, TNFRSF1B, TNIP1, TOM1, TPCN1, TRAPPC10, TRAPPC14, TRIM25, TYK2, TYMP, UNC93B1, UPF1, VASP, VSIR, WAS, WDR81, WDTC1, WIPF1, XPO6, ZC3H12A, ZDHHC5, ZNF592, ZNF710

Gene list: Nguyen syndrome
